# POLR2D

Organism: Homo sapiens
Source: miEAA, miRTarBase mature

microRNAs (81):
- hsa-miR-106a-3p
- hsa-miR-607
- hsa-miR-5197-5p
- hsa-miR-4302
- hsa-let-7i-5p
- hsa-miR-548aa
- hsa-let-7g-5p
- hsa-miR-301b-3p
- hsa-miR-129-5p
- hsa-miR-6501-5p
- hsa-miR-6715b-3p
- hsa-miR-4295
- hsa-miR-6808-3p
- hsa-miR-203a-5p
- hsa-miR-504-3p
- hsa-let-7d-5p
- hsa-miR-3652
- hsa-miR-3613-3p
- hsa-let-7f-5p
- hsa-miR-4772-3p
- hsa-miR-98-5p
- hsa-miR-1304-3p
- hsa-miR-487b-5p
- hsa-miR-3135b
- hsa-miR-24-3p
- hsa-miR-1324
- hsa-miR-4430
- hsa-miR-4500
- hsa-miR-548d-3p
- hsa-miR-4694-5p
- hsa-miR-548bb-3p
- hsa-miR-3622b-5p
- hsa-miR-4458
- hsa-miR-548ap-3p
- hsa-miR-548h-3p
- hsa-miR-196b-5p
- hsa-miR-196a-5p
- hsa-miR-6864-3p
- hsa-miR-8055
- hsa-miR-4633-5p
- hsa-miR-3116
- hsa-miR-3672
- hsa-miR-454-3p
- hsa-miR-5196-5p
- hsa-miR-4423-5p
- hsa-let-7e-5p
- hsa-miR-130a-3p
- hsa-miR-548t-3p
- hsa-let-7a-5p
- hsa-miR-3666
- hsa-miR-4284
- hsa-miR-421
- hsa-miR-6859-3p
- hsa-miR-122-5p
- hsa-miR-6890-3p
- hsa-miR-7973
- hsa-miR-548ac
- hsa-miR-1229-3p
- hsa-let-7c-5p
- hsa-miR-744-3p
- hsa-miR-661
- hsa-miR-186-5p
- hsa-let-7b-5p
- hsa-miR-548e-5p
- hsa-miR-194-3p
- hsa-miR-301a-3p
- hsa-miR-4709-5p
- hsa-miR-487a-5p
- hsa-miR-202-3p
- hsa-miR-6846-3p
- hsa-miR-8057
- hsa-miR-532-5p
- hsa-miR-548z
- hsa-miR-4422
- hsa-miR-130b-3p
- hsa-miR-4668-5p
- hsa-miR-4747-5p
- hsa-miR-505-3p
- hsa-miR-4524a-3p
- hsa-miR-4501
- hsa-miR-6812-3p
